Gene list: regulation of cellular catabolic process
Species: Homo sapiens
Database: Harmonizome dataset GO Biological Process Annotations 2015
Description: Any process that modulates the frequency, rate or extent of the chemical reactions and pathways resulting in the breakdown of substances, carried out by individual cells. (Gene Ontology, GO_0031329)
Link: http://amigo.geneontology.org/amigo/term/GO:0031329
Set type: biological process

Genes (611):
AADAC, ABCD2, ABHD5, ABL1, ABL2, ACIN1, ACTRT1, ADAM8, ADAM9, ADAMTS7, ADRA1B, ADRA2A, ADRB2, AGO2, AIFM1, AKR1E2, AKT1, AKT2, ALPK1, AMBRA1, ANAPC1, ANAPC10, ANAPC11, ANAPC2, ANAPC4,
ANAPC5, ANAPC7, ANXA2, ANXA5, APAF1, APC, APOA1, APOA5, APOC1, APOC2, APOC3, APOE, ARAF, ARNT, ASB2, ATG13, ATG4B, ATG7, ATM, ATP1B1, ATP2B4, ATP5IF1, ATRAID, AURKA, AXIN1,
BAD, BAG5, BAG6, BAX, BBS7, BCL2, BECN1, BLOC1S1, BNIP3, BOC, BTG2, BTRC, BUB1, BUB1B, BUB3, C5, CA7, CALCB, CAPS, CASP1, CASP3, CAV3, CCAR2, CCDC22, CCNB1,
CD163L1, CD93, CDC16, CDC20, CDC23, CDC26, CDC27, CDC6, CDK1, CDK5RAP3, CEBPA, CENPE, CENPF, CHAF1B, CHMP4A, CHMP4B, CHST3, CIDEA, CISD2, CLN3, CLU, CLVS1, CNOT1, CNOT7, CNOT8,
CNR1, COMMD1, COP1, COX8A, CPEB3, CPT1A, CRNKL1, CSNK1D, CSNK2A1, CSNK2A2, CSPG5, CST3, CTSC, CUL1, CUL3, DAB2, DAB2IP, DAP, DAPK1, DAPK2, DAPK3, DCN, DDIT4, DDRGK1, DFFA,
DHX34, DISC1, DKKL1, DLGAP5, DNAAF2, DNAAF4, DNM1L, DPF3, DRAM1, DRAM2, DTHD1, DVL1, DZANK1, ECD, EGF, EGLN1, EIF2S1, ELAPOR1, ENTPD5, ERN1, ESPL1, EVA1B, FABP1, FAM131B, FAM13B,
FANCC, FANCF, FBP1, FBXL2, FBXL5, FBXO22, FBXO5, FBXW7, FCGR3B, FGFBP1, FHIT, FOXO1, FURIN, FZR1, GABARAPL2, GABRA5, GAPDHS, GATA4, GBA1, GCK, GCLC, GDF5, GIPC1, GLMN, GMIP,
GNA12, GPD1, GPLD1, GPX1, GSK3A, GSK3B, GTPBP1, GZMA, HAPLN1, HAX1, HCAR1, HDAC4, HERC1, HERPUD1, HFE, HIF1A, HP, HPR, HSF2BP, HSP90AB1, HSPBP1, HTR2A, HTR2B, HTRA2, IER3,
IFI16, IFNG, IFT20, IFT88, IGF1, IL10, IL1B, IL33, INS, INSR, IPPK, IRS1, IRS2, IST1, ITPKC, KAT8, KCNE2, KCNK3, KEAP1, KIAA1549L, KIF25, KLHL22, KRCC1, KRT15, KRT6A,
KRT73, LARP1, LARP1B, LDLR, LENG9, LMCD1, LONP2, LRPPRC, LRRK2, LSM4, LZTS1, MAD1L1, MAD2L1, MAD2L2, MAP1A, MAP1LC3B, MAP2K1, MAP3K12, MAPK7, MAPT, MBD5, MDH1, MDM2, MEX3C, MLXIPL,
MRPS10, MRPS2, MSTN, MT3, MTCL1, MTCL2, MTCL3, MTDH, MTMR2, MTOR, MYH11, MYLIP, MYLK, MYOM1, N4BP1, NANOS1, NANOS2, NANOS3, NBAS, NCOR1, NDUFB9, NEFM, NEK6, NELL1, NKD2,
NLRP6, NPC1, NPM1, NR2C2, NRBP2, NRDC, NSMCE2, NTHL1, NUB1, NUP93, OBSCN, OGT, OPHN1, OSBPL7, P2RX5, P2RX7, PABPC1, PACSIN3, PAFAH1B2, PARK7, PBK, PCNA, PCSK9, PDCL3, PDK1,
PEX13, PEX3, PFKP, PGAM1, PGK2, PHKG2, PHYHIP, PI4K2A, PIAS1, PIK3CA, PIK3CB, PIK3CG, PIK3R2, PIM2, PINK1, PKD1, PLEKHF1, PLIN5, PLK1, PLK2, PLK3, PLOD2, PML, PNPLA2, PNPO,
PNPT1, POLR2G, PPARA, PPARGC1A, PPP1CA, PPP1CB, PPP1R3B, PPP1R3D, PPY, PRICKLE1, PRKAA1, PRKAA2, PRKACA, PRKAG1, PRKAG2, PRKCD, PRKCG, PRKD2, PRKG1, PRKN, PSEN1, PSMA1, PSMA2, PSMA3, PSMA4,
PSMA5, PSMA6, PSMA7, PSMA8, PSMB1, PSMB10, PSMB11, PSMB2, PSMB3, PSMB4, PSMB5, PSMB6, PSMB7, PSMB8, PSMB9, PSMC1, PSMC2, PSMC3, PSMC4, PSMC5, PSMC6, PSMD1, PSMD10, PSMD11, PSMD12,
PSMD13, PSMD14, PSMD2, PSMD3, PSMD4, PSMD5, PSMD6, PSMD7, PSMD8, PSMD9, PSME1, PSME2, PSME3, PSME4, PSMF1, PSMG2, PTEN, PTK2, PTK2B, PTPN1, PTPN3, PYCARD, QSOX1, RAB12, RAB1B,
RAB33A, RAB33B, RAB7A, RACK1, RAD23A, RAD23B, RALB, RAPGEF3, RASIP1, RB1, RB1CC1, RBIS, RCHY1, REP15, RFWD3, RGP1, RHBDF1, RIC1, RIMS3, RNF139, RNF180, RNF5, RPS27A, RRAGA, RRAGB,
RRAGC, RRAGD, RUBCN, SCARB1, SCFD1, SCOC, SECISBP2, SENP1, SERPINB10, SFRP4, SH3BP4, SH3D19, SHH, SIRT1, SIRT2, SKP1, SLC1A3, SLC1A4, SLC22A3, SLC35B3, SLC35C1, SLC37A4, SLC6A1, SLCO1A2, SLIRP,
SMAD7, SMC5, SMURF1, SNCA, SNRPB, SNRPD1, SNRPF, SNTG1, SNX33, SNX9, SOCS4, SOCS5, SQSTM1, SREBF1, STAT2, STAT3, STIL, STK32A, STOM, STUB1, SUFU, SUMO1, SUMO2, SUMO3, SUPT3H,
SUPT5H, SUPV3L1, SVIP, TAF1, TAF9, TBC1D14, TBC1D5, TEX14, TEX38, TFEB, TIGAR, TIMP1, TIMP2, TIMP3, TIMP4, TLK2, TMEM203, TMEM39A, TMEM39B, TMEM59, TMF1, TNF, TNFAIP3, TNFRSF1B, TNRC6B,
TNRC6C, TOB1, TP53, TP53INP1, TP53INP2, TPR, TREM1, TRIB1, TRIB2, TRIB3, TRIM13, TRIM39, TRIM67, TTK, TWIST1, TXLNA, TYSND1, UBA52, UBB, UBC, UBE2C, UBE2D1, UBE2E1, UBE2K, UBE2V2,
UBE3A, UBQLN4, UBXN1, UCHL5, UFL1, ULK1, ULK2, ULK3, UQCC2, USP1, USP10, USP11, USP13, USP14, USP15, USP16, USP17L10, USP17L11, USP17L12, USP17L13, USP17L17, USP17L18, USP17L19, USP17L2, USP17L20,
USP17L21, USP17L22, USP17L5, USP18, USP19, USP2, USP20, USP21, USP22, USP24, USP25, USP26, USP28, USP29, USP3, USP30, USP31, USP32, USP33, USP34, USP35, USP36, USP37, USP38, USP4,
USP40, USP42, USP43, USP44, USP45, USP47, USP48, USP49, USP5, USP51, USP6, USP7, USP8, USP9X, USP9Y, UVRAG, VCP, VDAC1, VMP1, WAC, WDFY3, WDR6, WNT1, WNT10B, XBP1,
YIPF1, ZC3H12A, ZC3HAV1, ZCCHC17, ZFAND2A, ZFP36, ZFP36L2, ZKSCAN3, ZNF189, ZNF207, ZNF593
